prostatitis
Mus musculus, Rat Genome Database disease ontology annotations

Infiltration of inflammatory cells into the parenchyma of PROSTATE. The subtypes are classified by their varied laboratory analysis, clinical presentation and response to treatment.

Identifier: DOID:14654
Synonyms: acute bacterial prostatitis; Asymptomatic Inflammatory Prostatitis; Chronic Bacterial Prostatitis; chronic prostatitis with chronic pelvic pain syndrome
Parent terms: is a prostate disease
Evidence codes: IEP expression pattern; ISO sequence orthology

Genes annotated directly (12):
- Bambi (BMP and activin membrane-bound inhibitor): ISO PMID:27243216
- Ccl11 (C-C motif chemokine ligand 11): ISO PMID:10861753
- Cxcl1 (C-X-C motif chemokine ligand 1): treatment, ISO PMID:21254154
- Cxcl5 (C-X-C motif chemokine ligand 5): ISO PMID:21254154
- Cyp19a1 (cytochrome P450, family 19, subfamily a, polypeptide 1): ISO PMID:19700748
- Dnmt3a (DNA methyltransferase 3A): ISO PMID:20056826
- Dnmt3b (DNA methyltransferase 3B): ISO PMID:20056826
- Il10 (interleukin 10): ISO from CTD PMID:12050565; ISO PMID:19213347
- Il1rn (interleukin 1 receptor antagonist): IEP PMID:21681776
- Nqo1 (NAD(P)H dehydrogenase, quinone 1): treatment, ISO PMID:28844677
- Ptgs2 (prostaglandin-endoperoxide synthase 2): ISO PMID:18554636
- Smad4 (SMAD family member 4): ISO PMID:20608350
